Relations of Homo sapiens DOK3 in curated interaction databases, through Pathway Commons

DOK3 interacts with A1CF (IntAct/BioGRID) [PMID 32296183]; ABL1 (HPRD) [PMID 10567556]; AMD1 (IntAct/BioGRID) [PMID 26186194, 28514442, 33961781]; ANKS1A (IntAct/BioGRID) [PMID 25814554, 32296183]; APPL1 (IntAct/BioGRID) [PMID 25814554]; APPL2 (IntAct/BioGRID) [PMID 25814554]; BLNK (IntAct/BioGRID) [PMID 21822214]; BLTP3B (IntAct/BioGRID) [PMID 26186194, 28514442, 33961781]; CBL (BioGRID) [PMID 33512474]; COX5B (IntAct/BioGRID) [PMID 32296183]; CRK (IntAct/BioGRID) [PMID 25814554]; CSK (HPRD) [PMID 10733577]; DOK1 (IntAct/BioGRID) [PMID 25814554]; DOK2 (IntAct/BioGRID) [PMID 25814554]; DOK4 (IntAct/BioGRID) [PMID 25814554]; DOK5 (IntAct/BioGRID) [PMID 25814554]; DPP8 (IntAct/BioGRID) [PMID 26186194, 28514442, 33961781]; DPP9 (BioGRID) [PMID 26186194]; DTX2 (IntAct/BioGRID) [PMID 32296183]; DYNC2I2 (BioGRID) [PMID 26186194, 33961781]; EGFR (IntAct/BioGRID) [PMID 27956147]; FYN (HPRD) [PMID 10733577]; GCM2 (IntAct/BioGRID) [PMID 32296183]; GRB2 (IntAct/BioGRID) [PMID 16436051, 19380743]; H1-4 (IntAct/BioGRID) [PMID 30021884].
DOK3 interacts with HOXA1 (IntAct/BioGRID) [PMID 32296183]; HSPA2 (BioGRID) [PMID 33961781]; HSPA8 (BioGRID) [PMID 33961781]; HSPB1 (IntAct) [PMID 32814053]; INPP5D (IntAct/HPRD) [PMID 10733577, 14993273, 17290227]; KIF1B (IntAct) [PMID 32814053]; KIF2A (IntAct) [PMID 31585087]; LCK (HPRD) [PMID 10733577]; LRRK1 (BioGRID) [PMID 20697350]; LYN (HPRD) [PMID 10733577]; MARK2 (IntAct) [PMID 31585087]; MDFI (IntAct/BioGRID) [PMID 32296183]; MIOS (IntAct/BioGRID) [PMID 26186194, 28514442, 33961781]; PLEKHA3 (IntAct/BioGRID) [PMID 32296183]; PPIH (IntAct/BioGRID) [PMID 32296183]; PRKAB2 (IntAct/BioGRID) [PMID 32296183]; QTRT2 (BioGRID) [PMID 33961781]; RBPMS (IntAct/BioGRID) [PMID 25416956]; RET (HPRD) [PMID 11470823]; RIN3 (IntAct/BioGRID) [PMID 25814554]; RNF11 (IntAct) [PMID 32814053]; SHC3 (IntAct/BioGRID) [PMID 32296183]; SHE (IntAct/BioGRID) [PMID 25814554]; SPAG8 (IntAct/BioGRID) [PMID 32296183]; STAT3 (IntAct/BioGRID) [PMID 25814554].
DOK3 interacts with TNS2 (IntAct/BioGRID) [PMID 25814554]; TPP2 (IntAct/BioGRID) [PMID 26186194, 28514442, 33961781]; TRAF1 (IntAct/BioGRID) [PMID 25416956, 31515488, 32296183]; WDR54 (IntAct/BioGRID) [PMID 26186194, 28514442, 33961781]; WFS1 (IntAct) [PMID 32814053]; YTHDC1 (BioGRID) [PMID 34048709]; YWHAE (BioGRID) [PMID 19608861].